coenzyme A binding (GO:0120225)
Mus musculus, miEAA, GO Annotations indirect mature

microRNAs (13):
mmu-miR-5127, mmu-miR-291a-3p, mmu-miR-105, mmu-miR-127-3p, mmu-miR-122-5p, mmu-miR-136-5p, mmu-miR-380-3p, mmu-miR-302d-3p, mmu-miR-295-3p, mmu-miR-302b-3p, mmu-miR-302a-3p, mmu-miR-294-3p, mmu-miR-150-5p
